Transcription factor: ZNF639 (zinc finger protein 639)
Species: Homo sapiens
Database: ChEA3 tissue library, brain
Content: genes co-expressed with the factor in samples of this tissue

Co-expressed genes (300):
PDLIM3, OR4R1P, RP11-147L13.7, RPS4XP23, ZNF544, RP11-100E13.3, UBE2F, GAB4, STMP1, TRIM72, HELLS, NUBPL, ARMC1, CCDC142, HMGB1P28, C4orf33, AC092646.2, ISX, SGO2, ATP6V0A2, SUMO2, DEK, NPM1, HMGB2, SPC25,
NAA15, HCAR1, C5AR2, SNRPG, LDC1P, PRR11, IFT56, ZC3H13, AP003068.18, RTKN2, SSB, RPL21, MAD2L1, AFG2A, CKS2, TMSB15A, KLRC1, TFAM, SRSF7, MAJIN, SRSF3, CTD-2521M24.4, PBK, HAUS2, SAG,
THAP12, TOMM5, BRS3, SUV39H2, FBXO5, KIF20B, AC016712.1, CENPE, PTMA, PCDHB1, CLEC2D, HILPDA, ESCO2, FIP1L1, DALRD3, ECT2, TMEM170A, LRRC57, CEP135, BRCA2, RPLP0P2, CA5A, RPL22L1, TMEM236, SPATA17,
EEF1A1P25, ZBTB3, NASP, NAP1L1, INTS8, VENTXP4, ATAD2, LINC03043, NUSAP1, NMNAT1, H1-2, RP11-15H20.8, H1-4, ZNF724, BAZ1A, SNRPE, CKS1B, CD3G, MPLKIP, RBBP8, CBX3, KNOP1, GMNN, UBXN2A, KIAA1586,
ZNF716, CENPN, H2AZ1, HMGB3, PCNA, AC073065.3, HNRNPFP1, PAWR, LBR, NUF2, TMPO, KLHL6, CHD7, HSPE1, IZUMO2, CHEK1, NHLRC2, EIF3M, RPL17-C18orf32, KCNA7, GTF3C6, KCTD19, SPN, PCLAF, CENPU,
HERC2P5, HMGB1P5, GINS4, HYCC1, RP11-452N17.1, RP11-496B10.1, OR4K7P, ZNF92, CCDC34, EXOSC8, FCRL2, RP13-644M16.2, RAN, BRIX1, BRD7, RPL12, HERC2P8, ORC6, GJC1, PSMA3, SERF1AP1, FLT3LG, IGF2BP1, BRIP1, RFC1,
NACA4P, SERBP1, GNL3, ENY2, RP11-512N21.1, CRACR2A, SH2D3A, ZNF43, RP11-408E1.1, PRND, GTSE1, MALSU1, FGD4, TRIM73, RMND1, E2F3, TMX1, RP11-338I24.1, ERGIC2, RP11-476J6.1, PABIR3, MTCO3P46, AC002127.2, RPL35A, PET117,
RP11-56L13.4, TADA1, OR52E4, KRT8P24, SNRPF, OR52N5, RP1-107N3.2, RP11-107P7.1, RP11-222O23.1, RAC1P6, HMGN2, TMEM14B, SYT14, RP11-571I18.2, RP11-325M4.2, DEFB128, PRAMEF30P, OR5M14P, USP9YP32, USP9YP7, RP13-34L8.8, RP11-449J3.3, SLC2AXP1, RPP40P2, OR9K2,
RBMY2GP, THAP5, OR5AP1P, RP4-775C13.3, CDY11P, TRAJ56, SLC20A1P3, RP11-321E2.12, RP11-374I15.1, RP4-813F11.3, RP11-710N8.3, MKI67, RP11-435I3.1, RP11-15D14.2, ZNF519P2, RP11-268G12.2, CH17-223I5.1, RPP40P1, ZNF738, RP11-373D7.1, CTC-394G3.2, CDY19P, RPS28P8, VRK1, IGHV3-37,
CRYGGP, MTCYBP8, SNRPGP16, RP11-406A20.5, OR4K13, WTAP, SLC20A1P2, RP4-810F7.1, DEFB105B, KRTAP9-7, RP11-864G5.8, ZNF736P2Y, UBQLN1P1, RP11-88L20.1, RP11-960H2.1, IGHVIII-76-1, RP11-561G1.3, RP11-536C10.17, CHEK2P3, TRAJ25, MTND4LP26, OR1M4P, CH17-223I5.10, DEFT1P, OR5A2,
XGY1, IGKV1-32, RCC2P2, OR6C69P, FAM166AP2, RP11-404F10.5, RP11-370P15.1, OR7A11P, IGKV3-25, RP11-244C20.2, AC017019.1, IGLV3-26, RP5-1125M8.3, CTD-2008P7.7, RP4-663N10.3, RP11-468N14.4, RNF138P2, AC097463.2, IGHV3-33-2, MRPS6P4, AC006366.3, KRTAP9-10P, CT47A10, CT47A2, CT47A3,
CT47A4, CT47A5, CT47A8, CT47A9, YAP1P2, IGKV2-14, RP11-221H10.1, CTD-2267G17.2, IGLVVI-25-1, IGHVII-15-1, RP4-655L22.5, CTD-2526L21.2, LCE3E, AB019438.66, REXO1L4P, CYCTP, RP11-492L8.1, CDY8P, IGHVII-43-1D, IGKV3D-34, BNIP3P2, RP1-43O17.2, REXO1L5P, RP11-554D15.2, USP9YP17
